# myelination in peripheral nervous system (GO:0022011)

Organism: Homo sapiens
Source: miEAA, GO Annotations indirect mature

microRNAs (283):
hsa-let-7b-5p, hsa-let-7e-5p, hsa-miR-106a-5p, hsa-miR-106b-5p, hsa-miR-107, hsa-miR-10b-5p, hsa-miR-1205, hsa-miR-1227-5p, hsa-miR-1245b-3p, hsa-miR-125a-3p, hsa-miR-1261, hsa-miR-127-3p, hsa-miR-128-1-5p, hsa-miR-128-2-5p, hsa-miR-129-5p, hsa-miR-1301-5p, hsa-miR-132-3p, hsa-miR-1343-3p, hsa-miR-140-3p, hsa-miR-149-5p, hsa-miR-150-5p, hsa-miR-155-5p, hsa-miR-1587, hsa-miR-15a-5p, hsa-miR-15b-5p,
hsa-miR-16-5p, hsa-miR-17-5p, hsa-miR-181b-2-3p, hsa-miR-181b-3p, hsa-miR-185-3p, hsa-miR-186-3p, hsa-miR-1908-5p, hsa-miR-1909-3p, hsa-miR-192-5p, hsa-miR-193a-3p, hsa-miR-193b-3p, hsa-miR-194-3p, hsa-miR-195-5p, hsa-miR-196a-5p, hsa-miR-19a-3p, hsa-miR-19b-3p, hsa-miR-203b-3p, hsa-miR-204-5p, hsa-miR-20a-3p, hsa-miR-20a-5p, hsa-miR-20b-5p, hsa-miR-21-5p, hsa-miR-2110, hsa-miR-215-5p, hsa-miR-218-5p,
hsa-miR-221-3p, hsa-miR-23a-5p, hsa-miR-23b-5p, hsa-miR-2467-3p, hsa-miR-25-5p, hsa-miR-26b-5p, hsa-miR-27a-3p, hsa-miR-27b-3p, hsa-miR-2861, hsa-miR-302a-3p, hsa-miR-302b-3p, hsa-miR-302c-3p, hsa-miR-302d-3p, hsa-miR-302e, hsa-miR-3116, hsa-miR-3119, hsa-miR-3136-5p, hsa-miR-3138, hsa-miR-3147, hsa-miR-3148, hsa-miR-3151-5p, hsa-miR-3154, hsa-miR-3180, hsa-miR-3180-3p, hsa-miR-3183,
hsa-miR-3186-3p, hsa-miR-3187-3p, hsa-miR-3194-3p, hsa-miR-3196, hsa-miR-3201, hsa-miR-340-5p, hsa-miR-342-5p, hsa-miR-34a-5p, hsa-miR-34c-5p, hsa-miR-3620-5p, hsa-miR-3670, hsa-miR-3678-3p, hsa-miR-3680-3p, hsa-miR-3689d, hsa-miR-369-3p, hsa-miR-370-3p, hsa-miR-371a-5p, hsa-miR-371b-5p, hsa-miR-372-3p, hsa-miR-372-5p, hsa-miR-373-3p, hsa-miR-373-5p, hsa-miR-374a-5p, hsa-miR-374b-3p, hsa-miR-374c-5p,
hsa-miR-3942-3p, hsa-miR-3973, hsa-miR-424-5p, hsa-miR-4255, hsa-miR-4260, hsa-miR-4265, hsa-miR-4271, hsa-miR-4277, hsa-miR-4282, hsa-miR-4283, hsa-miR-4296, hsa-miR-4311, hsa-miR-4322, hsa-miR-433-5p, hsa-miR-4420, hsa-miR-4425, hsa-miR-4435, hsa-miR-4438, hsa-miR-4439, hsa-miR-4462, hsa-miR-4467, hsa-miR-4480, hsa-miR-4489, hsa-miR-4492, hsa-miR-4498,
hsa-miR-449a, hsa-miR-449b-5p, hsa-miR-4503, hsa-miR-450b-5p, hsa-miR-452-5p, hsa-miR-4524a-5p, hsa-miR-4524b-5p, hsa-miR-4537, hsa-miR-455-3p, hsa-miR-4656, hsa-miR-4664-5p, hsa-miR-4667-5p, hsa-miR-4671-5p, hsa-miR-4675, hsa-miR-4676-3p, hsa-miR-4693-3p, hsa-miR-4699-3p, hsa-miR-4700-5p, hsa-miR-4701-5p, hsa-miR-4708-3p, hsa-miR-4723-3p, hsa-miR-4725-3p, hsa-miR-4731-5p, hsa-miR-4741, hsa-miR-4747-5p,
hsa-miR-4752, hsa-miR-4767, hsa-miR-4791, hsa-miR-4800-5p, hsa-miR-483-3p, hsa-miR-484, hsa-miR-486-3p, hsa-miR-497-5p, hsa-miR-5001-3p, hsa-miR-5001-5p, hsa-miR-5002-3p, hsa-miR-5002-5p, hsa-miR-5004-3p, hsa-miR-503-5p, hsa-miR-507, hsa-miR-5089-5p, hsa-miR-5100, hsa-miR-512-3p, hsa-miR-514a-5p, hsa-miR-5196-5p, hsa-miR-519d-3p, hsa-miR-520a-3p, hsa-miR-520b-3p, hsa-miR-520c-3p, hsa-miR-520d-3p,
hsa-miR-520e-3p, hsa-miR-520g-3p, hsa-miR-520h, hsa-miR-524-3p, hsa-miR-525-3p, hsa-miR-526b-3p, hsa-miR-548ac, hsa-miR-548ae-3p, hsa-miR-548ah-3p, hsa-miR-548aj-3p, hsa-miR-548am-3p, hsa-miR-548ao-3p, hsa-miR-548aq-3p, hsa-miR-548at-3p, hsa-miR-548ay-3p, hsa-miR-548bb-3p, hsa-miR-548d-3p, hsa-miR-548h-3p, hsa-miR-548j-3p, hsa-miR-548l, hsa-miR-548n, hsa-miR-548s, hsa-miR-548x-3p, hsa-miR-548z, hsa-miR-552-3p,
hsa-miR-557, hsa-miR-558, hsa-miR-5589-5p, hsa-miR-564, hsa-miR-5701, hsa-miR-584-3p, hsa-miR-588, hsa-miR-590-3p, hsa-miR-6132, hsa-miR-6134, hsa-miR-616-5p, hsa-miR-619-5p, hsa-miR-627-3p, hsa-miR-629-5p, hsa-miR-646, hsa-miR-6499-3p, hsa-miR-6502-5p, hsa-miR-6504-3p, hsa-miR-6505-5p, hsa-miR-6506-5p, hsa-miR-6507-3p, hsa-miR-651-3p, hsa-miR-6516-5p, hsa-miR-653-3p, hsa-miR-655-3p,
hsa-miR-660-3p, hsa-miR-661, hsa-miR-663a, hsa-miR-6722-3p, hsa-miR-6742-3p, hsa-miR-6747-3p, hsa-miR-6760-3p, hsa-miR-6769b-3p, hsa-miR-6770-5p, hsa-miR-6778-3p, hsa-miR-6780b-5p, hsa-miR-6781-5p, hsa-miR-6783-3p, hsa-miR-6787-5p, hsa-miR-6791-3p, hsa-miR-6792-5p, hsa-miR-6793-5p, hsa-miR-6796-3p, hsa-miR-6814-3p, hsa-miR-6816-5p, hsa-miR-6820-5p, hsa-miR-6829-3p, hsa-miR-6829-5p, hsa-miR-6833-5p, hsa-miR-6836-3p,
hsa-miR-6836-5p, hsa-miR-6838-5p, hsa-miR-6839-3p, hsa-miR-6847-5p, hsa-miR-6851-5p, hsa-miR-6852-5p, hsa-miR-6853-5p, hsa-miR-6872-5p, hsa-miR-7-5p, hsa-miR-711, hsa-miR-7111-3p, hsa-miR-7112-5p, hsa-miR-7151-3p, hsa-miR-7158-3p, hsa-miR-7158-5p, hsa-miR-744-5p, hsa-miR-7515, hsa-miR-762, hsa-miR-766-3p, hsa-miR-7850-5p, hsa-miR-8068, hsa-miR-8089, hsa-miR-892c-3p, hsa-miR-9-5p, hsa-miR-92a-3p,
hsa-miR-92b-3p, hsa-miR-93-3p, hsa-miR-93-5p, hsa-miR-936, hsa-miR-939-3p, hsa-miR-943, hsa-miR-9500, hsa-miR-99a-5p
